Gene list: Sustained Ventricular Tachycardia
Species: Homo sapiens
Database: Harmonizome dataset DisGeNET Gene-Disease Associations
Link: https://www.disgenet.org/browser/0/1/0/C0750197
Set type: disease
Association: gene-disease associations curated from genetic association studies
Measurement: genetic association by data aggregation from genome-wide association and other genetic association studies

Genes (9):
- BTBD8 (BTB domain containing 8)
- CRP (C-reactive protein)
- EMD (emerin)
- GJA1 (gap junction protein alpha 1)
- IL6 (interleukin 6)
- MECP2 (methyl-CpG binding protein 2)
- NPY (neuropeptide Y)
- PKP2 (plakophilin 2)
- SCD (stearoyl-CoA desaturase)
